# nose morphogenesis

Organism: Gallus gallus
Source: Gene Ontology annotations
Aspect: biological process
Evidence codes: IEA electronic annotation

The process in which the anatomical structures of the nose are generated and organized. The nose is the specialized structure of the face that serves as the organ of the sense of smell and as part of the respiratory system. Includes the nasi externus (external nose) and cavitas nasi (nasal cavity).

Genes annotated directly (1):
- STRA6 (stimulated by retinoic acid 6): involved in, IEA

Identifier: GO:0043585
Synonyms: nasus morphogenesis
Parent terms: is a sensory organ morphogenesis; part of nose development
